Transcription factor: GATA4 (GATA binding protein 4)
Species: Homo sapiens
Database: ChEA3 tissue library, circulatory
Content: genes co-expressed with the factor in samples of this tissue

Co-expressed genes (300):
TEAD3, C1QTNF1, LOXL1, CACNG7, CLEC11A, LGALS3BP, MACROH2A2, BACE1, ASB1, TPBG, GATA6, CD200, IGFBP6, PCDHGC3, SPRED2, MXRA8, ZHX3, NFIX, PID1, MXRA7, HAND2, TEAD1, COL1A2, CMKLR2, SLC16A2,
MRAS, ANXA11, VASN, CLMP, LARP6, RTL9, CYB5R2, B4GALT4, ADAMTSL5, MFAP5, RP11-29H23.5, GLI2, GFPT2, CAP2, CREB3L1, ECM1, PPP3CB, PTGIS, UST, AKT2, NT5C1B, ARNT2, PPIEL, LMO7, C11orf24,
BAG2, C3, ZNF444P1, OSMR, COL1A1, GRAMD2B, HDDC2, CCDC89, ADAMTS2, MAP6, COL6A2, CDC42EP4, MBOAT2, DYNLL2, WT1, MOK, CORO2B, TSKS, GYS1, RAB31, ATXN10, ACOX2, A4GALT, TNFRSF8, AKR1C1,
RNLS, AMMECR1, HEG1, DENND2B, MEIS3, NDFIP2, PRRX1, ZFHX4, IRS1, SLC4A4, SH2D4A, COL6A1, COPZ2, STBD1, PAQR9, BAIAP2L2, PKDCC, NMNAT2, AL590763.16, ALDH3B1, RAB7B, SPATA9, SPEG, PLPP7, ARHGEF40,
NEK7, CUX1, ATOH8, ITM2C, ANKRD13A, EFEMP2, FRMPD4, CEBPD, FOXD1, CHPF, CERCAM, PRR16, ATP13A3, ZCCHC24, YAP1, PCOLCE, TUSC3, MAPRE3, WNK4, SSX2IP, ARHGAP1, SNAI2, APPL2, MAGEE1, NPTN,
SNX24, SIPA1L1, SLC20A2, NT5C2, CLDN12, IL1R1, CCDC80, STAM, MSC, INHA, DRP2, GLIS3, RP11-301M17.1, STRADB, STK39, ANXA5, ST3GAL1, KDELR3, STXBP6, TM6SF2, RPSAP70, ASPH, RECK, TTPAL, SLC13A3,
EBF3, DIPK1A, ASPHD1, HGD, PCDHGA7, TMEM198, SMIM10L2B, PIK3R2, RAD23B, LGR4, ANXA10, RTL3, GPR176, SIK3, B4GALT1, GPC1, BRSK1, HCG4, PCDHGB2, HSPB8, BMPR1A, TAGLN, SERTAD2, BCL2L2, LOX,
CYTH3, SOAT2, CCDC8, RHOBTB3, CYGB, MYADM, MYL9, SYDE1, UGP2, RRAS2, PPARD, TSHZ3, KRABD1, RBPMS, CIMAP1C, HSPB6, CFB, SERPING1, CRMP1, ARHGAP42, COL16A1, STC2, SYNC, VAX2, EPDR1,
TIMP1, DCAF6, CDH2, TRIM61, CACNG8, PCSK7, POPDC3, SSC5D, FAM3C, FNDC10, SLC41A1, HSPA12A, LPAR1, SOWAHC, EVC, SLCO3A1, VLDLR, ALDH1L2, ISLR, ATP6V1B1, C22orf46P, TGFBI, GPRC5B, LOXL3, ALPK2,
CBR1, BDKRB1, NKD2, PPDPF, RP11-611L7.2, MFGE8, NGF, PRCD, MN1, THY1, RP11-404P21.8, C12orf75, HIVEP2, KCNIP3, GYPE, CNTNAP1, EN1, NIT2, ADORA2B, PMM1, SGPP1, NXPH4, CH17-164J11.1, PDLIM2, HDHD2,
RP11-48O20.5, PIANP, GRIN2D, SCARF2, PCDHGB5, RMDN1, SNX33, MFF, AP3S2, RIN1, CYP11A1, HEPH, C1R, AFP, EPS8, ADAMTS12, EGFR, RTL8C, SH3KBP1, RARG, RAB3B, PF4, SEMA3C, CCDC136, EPG5,
EMP3, MEDAG, KRT79, RPSAP41, TIMP3, PCDHGA12, VPS37A, CEMIP, TSEN15, TPM2, DACT1, GIP, MAP1A, SFRP1, MRPL9P1, RTP3, PCBP3, NFASC, UMAD1, PRKG1, C1orf198, PITX3, AC024937.6, PCDHGA2, PCDHGA4
